Organism: Homo sapiens
Source: DGIdb

Targets (9):
- FST (follistatin): NCI
- CFLAR (CASP8 and FADD like apoptosis regulator): CIViC
- VDR (vitamin D receptor): NCI
- KLK3 (kallikrein related peptidase 3): NCI
- BAX (BCL2 associated X, apoptosis regulator): NCI
- AR (androgen receptor): inhibitor; CGI, CIViC, ChEMBL, DTC, GuideToPharmacology, TEND, TTD, TdgClinicalTrial
- KMT2D (lysine methyltransferase 2D): CGI
- CYP2B6 (cytochrome P450 family 2 subfamily B member 6): NCI
- CDH1 (cadherin 1): CGI

Compound: BICALUTAMIDE
